peptidase inhibitor complex
Canis lupus familiaris, Gene Ontology annotations

A protein complex which is capable of peptidase inhibitor activity.

Identifier: GO:1904090
Parent terms: is a protein-containing complex
Child terms with annotated genes: protease inhibitor complex (4)
Aspect: cellular component
Evidence codes: IEA electronic annotation

Genes annotated directly (3):
- CSTA (cystatin A): part of, IEA
- SERPINE1 (serpin family E member 1): part of, IEA
- VTN (vitronectin): part of, IEA

Further genes annotated to more specific terms (3):
- MMP2 (matrix metallopeptidase 2)
- SERPINA5 (serpin family A member 5)
- SERPINB6 (serpin family B member 6)
